Organism: Drosophila melanogaster
Source: Gene Ontology annotations
Aspect: biological process
Evidence codes: IGI genetic interaction; IMP mutant phenotype

Genes annotated directly (3):
- hrg (hiiragi): involved in, IGI with orb PMID:18434412
- orb (oo18 RNA-binding protein): involved in, IMP (part of positive regulation of oskar mRNA translation; has input osk) PMID:12538512; IMP PMID:18434412
- wisp (wispy): involved in, IMP PMID:18434412

GO term: cytosolic mRNA polyadenylation
Any process by which dormant, translationally inactive mRNAs become activated, or mRNAs become stabilized, via the elongation of their poly(A) tails in the cytosol.
Identifier: GO:0180011
Parent terms: is a mRNA metabolic process
